Ifnar1
Mus musculus, miEAA, NPInter mature

microRNAs (3):
mmu-miR-145a-3p, mmu-miR-1954, mmu-miR-432
